Organism: Xenopus laevis
Source: Alliance of Genome Resources disease annotations
Evidence codes: IEA electronic annotation

Associated genes (1):
- hgsnat.L (heparan-alpha-glucosaminide N-acetyltransferase L homeolog): implicated via orthology, IEA based on HGSNAT (Hsa)

Disease: mucopolysaccharidosis type IIIC
A mucopolysaccharidosis III that has material basis in homozygous or compound heterozygous mutation in the HGSNAT gene on chromosome 8p11.2-p11.1.
Identifier: DOID:0111393
Synonyms: Acetyl-CoA alpha-glucosaminide acetyltransferase deficiency; heparan-alpha-glucosaminide N-acetyltransferase deficiency; HGSNAT deficiency; MPS 3 C; MPS3C; MPS III C
Parent terms: is a autosomal recessive disease; is a mucopolysaccharidosis III
